Organism: Homo sapiens
Source: Probes & Drugs

Targets (5):
- OPRK1 (opioid receptor kappa 1): biochemical pActivity 7.77
- CYP2D6 (cytochrome P450 family 2 subfamily D member 6 (gene/pseudogene)): biochemical pActivity 5.5
- CYP2C19 (cytochrome P450 family 2 subfamily C member 19): biochemical pActivity 4.9
- TSHR (thyroid stimulating hormone receptor): biochemical pActivity 4.5
- CYP3A4 (cytochrome P450 family 3 subfamily A member 4): biochemical pActivity 4.9

Compound: PD071360
